CG5641
Drosophila melanogaster, FlyEnrichr library GO Molecular Function 2018

Set type: genes annotated to a Gene Ontology molecular function

Genes (141):
ps, smg, CG11444, Cbp20, ppan, Spt5, nonA-l, TyrRS, Top2, srl, CG4438, CstF64, CG13625, U3-55K, armi, Rm62, CG6204, NiPp1, CG3594, CG14506, c12, CG4887, DENR, Pof, sqd,
Ranbp21, B52, LSm3, CG11414, CG12343, l(2)k09022, stau, tsu, Slimp, ncm, CG6999, RnpS1, Cpsf5, mRpL16, su(sable), LSm7, CG1142, orb2, Hrb27C, Nop10, mbl, r2d2, fus, La, Nop56,
CG8915, CG44249, Ythdc1, MTPAP, Surf6, CG10038, Trap1, NELF-B, CG34354, CG10341, Spx, CG12325, mRpL44, CG14628, U2af50, apt, roq, bol, CG4119, Isha, CG14718, LSm1, cocoon, CysRS, Ref1,
CG7706, CG3294, msl-3, pAbp, PheRS-m, DIP1, eIF2A, nito, CG6701, CG5986, CG11360, CG10466, maca, RpL7A, CG6686, CG11586, snf, CG34334, Rbfox1, cass, CG3071, Ref2, Fmr1, CG11454, CG7879,
CG31156, lin-28, sm, spt4, crn, CG11583, cup, CG12782, clu, shep, Cpsf73, Cbp80, CG2145, Clbn, CG4896, Nelf-E, CG17168, CG11563, RpS9, ssx, Fip1, exu, CG3436, CG14641, l(3)07882,
tut, Mat89Ba, Rox8, AIMP1, tra, Edc3, rin, Pabp2, Aptx, CG8833, CG4021, Nelf-A, CG6712, cpo, RpS26, CG2021
